Organism: Mus musculus
Source: Enrichr library MGI Mammalian Phenotype 2017
Set type: genes associated with a phenotype

Genes (12):
- Angpt1 (angiopoietin 1)
- Arid1a (AT-rich interaction domain 1A)
- Efnb2 (ephrin B2)
- Ephb4 (Eph receptor B4)
- Erbb2 (erb-b2 receptor tyrosine kinase 2)
- Hand2 (heart and neural crest derivatives expressed 2)
- Hif1a (hypoxia inducible factor 1, alpha subunit)
- Mapk14 (mitogen-activated protein kinase 14)
- Nkx2-5 (NK2 homeobox 5)
- Ovol2 (ovo like zinc finger 2)
- Tek (TEK receptor tyrosine kinase)
- Tmod1 (tropomodulin 1)

Gene set: MP:0000293 absent myocardial trabeculae
